Gene list: Dysautonomia, Familial
Species: Homo sapiens
Database: Harmonizome dataset DisGeNET Gene-Disease Associations
Link: https://www.disgenet.org/browser/0/1/0/C0013364
Set type: disease
Association: gene-disease associations curated from genetic association studies
Measurement: genetic association by data aggregation from genome-wide association and other genetic association studies

Genes (49):
ACTL7A, ACTL7B, APOE, BCHE, BGLAP, CD36, CEACAM1, CTNNAL1, CXCL12, DLK1, DST, ELP1, ELP2, ELP3, ELP4, ESR1, FKBP4, GCG, GLA, HCRT, HMGCS2, HNRNPA1, ICAM1, KDELR2, KRT7,
LSM2, MAOA, MSC, NGF, NOS1, NOVA1, NTRK2, PROM1, PRRX1, RBM24, S100A12, SCLY, SERPINA1, SLC6A4, SOD3, SPTLC1, SPTLC2, STMN2, TAL1, TECPR2, TNF, TNFSF11, TUBA1B, VDR
